Phenotype: branching involved in blood vessel morphogenesis
Species: Danio rerio
Database: ZFIN single-gene phenotypes, by affected structure or process
Description: The process of coordinated growth and sprouting of blood vessels giving rise to the organized vascular system.
Identifier: GO:0001569
Parent terms: is a branching morphogenesis of an epithelial tube; part of angiogenesis
Aspect: biological process

Genes whose perturbation gives this phenotype (9):
- chd7 (chromodomain helicase DNA binding protein 7): (disrupted) y1Tg + MO1-chd7 ZDB-PUB-120301-9
- cpn: (disrupted) cpn<s236/s236> (TL) ZDB-PUB-070614-17
- hsd17b4 (hydroxysteroid 17-beta dehydrogenase 4): (disrupted) y1Tg + MO1-hsd17b4 ZDB-PUB-160812-13
- igfbp7 (insulin like growth factor binding protein 7): (process quality) y1Tg + MO1-igfbp7 ZDB-PUB-090629-14; (process quality) y1Tg + MO2-igfbp7 ZDB-PUB-090629-14
- plxnd1 (plexin D1): (disrupted) y1Tg + MO1-plxnd1 ZDB-PUB-040709-6; (disrupted) y1Tg + MO2-plxnd1 ZDB-PUB-040709-6; (disrupted) plxnd1<fov01b/fov01b> ZDB-PUB-040709-6
- sars1 (seryl-tRNA synthetase 1): (disrupted) sars1<s277/s277>; s843Tg ZDB-PUB-090511-23
- sema3ab (sema domain, immunoglobulin domain (Ig), short basic domain, secreted, (semaphorin) 3Ab): (disrupted) y1Tg + MO2-sema3ab ZDB-PUB-040709-6
- tars1 (threonyl-tRNA synthetase 1): (increased occurrence) tars1<cq16/cq16>; s843Tg (AB) ZDB-PUB-160320-9
- vegfaa (vascular endothelial growth factor Aa): (process quality) y1Tg + MO1-vegfaa ZDB-PUB-090629-14
